Organism: Sus scrofa
Source: Gene Ontology annotations
Aspect: cellular component
Evidence codes: IBA biological aspect of ancestor; IEA electronic annotation

Genes annotated directly (5):
- DNAH1: part of, IEA
- DNAH12: part of, IBA
- DNAH2: part of, IEA
- DNAH7: part of, IEA
- DNAI3: part of, IBA

GO term: inner dynein arm
Inner arm structure present on the outer doublet microtubules of ciliary and flagellar axonemes. The structure of inner dynein arms is complex and may vary within the axoneme. Inner dynein arms are heteromeric, comprising 8 different heavy chains and various subunits. Inner and outer dynein arms have different functions in the generation of microtubule-based motility.
Identifier: GO:0036156
Synonyms: inner dynein arm complex
Parent terms: is a axonemal dynein complex
